endosome organization (GO:0007032)
Danio rerio, FishEnrichr library GO Biological Process 2018

Set type: genes annotated to a Gene Ontology biological process

Genes (16):
- aktip (akt interacting protein)
- fhip1b (FHF complex subunit HOOK interacting protein 1B)
- hook1 (hook microtubule tethering protein 1)
- ist1 (IST1 factor associated with ESCRT-III)
- pheta2 (PH domain containing endocytic trafficking adaptor 2)
- pi4k2a (phosphatidylinositol 4-kinase type 2 alpha)
- pi4k2b (phosphatidylinositol 4-kinase type 2 beta)
- plekhj1 (pleckstrin homology domain containing J1)
- si:ch211-193c2
- si:ch73-111k22
- spast (spastin)
- sqstm1 (sequestosome 1)
- usp8 (ubiquitin specific peptidase 8)
- vps11 (VPS11 core subunit of CORVET and HOPS complexes)
- vps18 (VPS18 core subunit of CORVET and HOPS complexes)
- washc4 (WASH complex subunit 4)
